GATA2 (GATA binding protein 2)
Homo sapiens, ChEA3 tissue library, circulatory

Content: genes co-expressed with the factor in samples of this tissue

Co-expressed genes (300):
HOXA7 HOXA4 ESAM REPIN1 GIT1 NFATC1 HOXA9 SOX7 AC255361.1 SELENON SMARCA4 ARAP3 PRKD2 COL18A1 MEX3A MAP3K11 FGD5 CMIP LYL1 TSPAN14 HLA-E CCDC88C SLC45A3 HHEX C1orf226
SH2B3 GATA3 VWF CHERP TAMALIN FAM43A SHROOM2 ATXN2L DMTN ARHGAP17 CRAMP1 NOS3 MBD6 MDK TRAF7 PLAGL2 C1QTNF5 KMT2B ORAI1 ERG DOCK6 DENND4B PROCR ELK3 INPP1
HDAC7 INTS15 SOX18 NBEAL2 MARCKSL1 RNF44 BAG6 LATS2 MANSC1 KHSRP SF3A2 RASIP1 PXN RAPGEF1 GNAI2 RGL2 ATN1 SEMA6C HNRNPUL1 SEMA3F HSPG2 ADCY4 SIPA1 EML3 PRRC2A
ZNF618 DAB2IP ARHGAP23 PRR14 TTYH3 CCNJL TGFB1 RGS12 SNN TLE3 APP CASKIN2 ARHGEF15 MDFI HOXA10 RHOJ PRR12 TIE1 NR2F2 GMPR EPHB2 WWC3 PIK3C2B DCAF7 SLC29A1
CASC3 PEAR1 GGA3 CNOT3 ZNF512B NECTIN1 PCGF2 IGF2BP1 ABCA3 PLCG1 SETD1A HOXA11 PTPN23 TSHZ1 PRR29 TCF3 PBX2 REC8 HOXA5 ZMYND8 CDH24 NOTCH1 LDLRAD3 TAF1C NUP62
CDH5 PATZ1 BRD3 DCHS1 TLE2 MED24 GDPD5 FCGRT F2R SPNS2 CIC RANBP10 FAM171A1 PRMT2IP AC009336.19 SHANK3 BAZ2A EPHB4 PITPNA MON1B S1PR1 MTA1 FBLIM1 HOXD4 FBRSL1
SLC12A9 EGFL7 BEND7 FLI1 ZBTB39 FAM222B THEM6 TAOK2 ADAM15 CCDC97 HMGA1 ZBED3 HOXA1 FAM78A ROBO4 HOXA2 TNFSF10 JAG2 FIGNL2 ADGRG1 MYRIP UBN1 DLL1 TRIM5 MVB12B
ADAMTS7P1 C1orf115 TNFRSF14 TGM2 ENG GRAMD1A SNCA TSC2 TAL1 SAFB2 ZNF467 ZCCHC3 ERF RFX1 TOX EFCC1 FKBP1A HOXA6 PCBP1 HAPLN3 PLXND1 ECE1 SSBP4 PRICKLE1 VAMP5
AGAP3 TCN2 CCM2L ALDH1A2 LRCH4 RAD9A NOP53 LARP1 THSD1 STRN4 BMP4 DCAF12L1 CLEC14A NRROS UBQLN4 GLYR1 TBKBP1 ZDHHC14 LIMD2 TRIM47 MAML3 BCAR1 CARM1 IP6K1 BCAM
TMEM88 TMEM255B ZNF358 NRARP SYMPK SOX13 RNASE1 SCARF1 RELA RNPEPL1 ACIN1 MBOAT7 NHSL3 HOXB7 BRD2 ARVCF ABI3 EBF4 VWFP1 DEAF1 TRIM68 SAP130 NECTIN2 CTD-2576F9.1 CTBP2
ZMIZ2 SLC5A4 TOP3B PHF8 DGKZ SEC14L1 PTBP1 NHSL2 SH2D3C HCFC1 CSK TSPAN18 ZNRF1 CPSF1 ACE GIMAP1 DYRK1B WWTR1 ILF3 FHOD1 UBE2Q1 ICAM2 CARD10 PARVB MMRN2
FBXL7 WASF2 SLC67A1-AS DHH MLXIP NUDT14 BMP6 GRK2 HSF1 SEMA6B ASRGL1 BAHD1 PRCP PACS2 OSBP2 SLC25A6 HOXB4 PRKAR1B PRRC2B NINL XRCC1 RNF10 REXO1 PPM1F MEN1
